# miR-193-5p

Organism: Mus musculus
Source: TargetScan Mouse
Method: predicted from conserved seed matches in 3' UTRs; 8mer sites are usually the strongest, then 7mer-m8 and 7mer-A1

Predicted targets whose best site is 7mer-1a (25):
Matcap1 Lhx1 Lrrc10 Nme2 Ajuba Nme1-nme2 Pbx1 Pou6f1 Setd2 Hoxa1 Zbtb1 Zbtb18 Meaf6 Bmf Zcchc9 Ncald Rint1 Eme2 Nlgn3 Ccdc59 Il1rapl1 Itsn1 Tln1 Xpo4 Tomm6

Predicted targets whose best site is 7mer-m8 (50):
Ahdc1, Amfr, Aph1a, Appbp2, Bean1, Btg1, Cd34, Dact3, Eif4ebp2, Ephb2, Fam107a, Fgfr1, Foxp4, Frmpd4, Fxn, Fxyd6, Gatad2b, Grm1, Hyou1, Iffo2, Kcnh1, Marchf3, Mbd6, Mlkl, Mrps18c,
Myh14, Myo1d, Nuak1, Nudt2, Ola1, Pcdh1, Prox1, Rbbp6, Rd3, Rfx5, Runx1t1, Scamp1, Shisa6, Slc38a3, Sp5, St8sia5, Syt11, Traf3, Trak2, Ube2d2a, Ube2d2b, Uqcrq, Wiz, Xndc1, Zfp300

Predicted targets whose best site is 8mer (91):
1110002E22Rik Man1c1 Cma1 Lilrb4b Cul3 Gnaq Camta2 Dmrt2 Pip4k2b Cbfa2t2 Trim2 F930017D23Rik Nln Eif6 Spred3 Mvk Dscaml1 Syt7 Grik3 Prkcb Pex11a Susd2 Slc7a1 Dennd3 Smad9
Kdm4a Onecut3 Slc16a3 Neu3 Ago4 Klhl15 Lrtm1 Acbd4 Amigo1 Rarb Pcdha10 Tcf3 Prkg1 Fat3 Zfp827 Siglec15 Nova1 Epb42 Prps1 Macir Brd7 Papln Rap2a Itga1 Elovl7
Gm6483 Anks1 Mast3 Xk Gdnf Mc1r Asic2 Acvr1 Kctd15 Sox11 Cplx2 Zfp467 Rab5if Ark2n Pappa Ak5 Alkbh3 Tnfrsf19 Rpusd2 Sulf1 Ankfn1 Cd99l2 Slc4a10 Gpr17 Trabd2b
Rassf2 Bltp2 Gpr3 Cux1 Nipa1 Fgf14 Prpf6 Celsr3 Hdx Septin3 Otulinl Tmtc3 Poldip2 Lmx1a Celf5 Zfp628
